microRNA set: Precursor B-Cell Lymphoblastic Leukemia-Lymphoma
Species: Homo sapiens
Database: miEAA, MNDR precursor

microRNAs (140):
- hsa-let-7a-1
- hsa-let-7a-2
- hsa-let-7a-3
- hsa-let-7f-1
- hsa-let-7f-2
- hsa-mir-1-1
- hsa-mir-1-2
- hsa-mir-101-1
- hsa-mir-101-2
- hsa-mir-103a-1
- hsa-mir-103a-2
- hsa-mir-103b-1
- hsa-mir-103b-2
- hsa-mir-105-1
- hsa-mir-105-2
- hsa-mir-1184-1
- hsa-mir-1233-1
- hsa-mir-1233-2
- hsa-mir-124-1
- hsa-mir-124-2
- hsa-mir-124-3
- hsa-mir-125b-2
- hsa-mir-128-1
- hsa-mir-128-2
- hsa-mir-1285-1
- hsa-mir-1285-2
- hsa-mir-129-1
- hsa-mir-129-2
- hsa-mir-1302-1
- hsa-mir-1302-2
- hsa-mir-1302-3
- hsa-mir-1302-4
- hsa-mir-1302-5
- hsa-mir-1302-6
- hsa-mir-1302-7
- hsa-mir-1302-8
- hsa-mir-133a-1
- hsa-mir-133a-2
- hsa-mir-135a-1
- hsa-mir-135a-2
- hsa-mir-138-1
- hsa-mir-138-2
- hsa-mir-151a
- hsa-mir-153-1
- hsa-mir-153-2
- hsa-mir-16-1
- hsa-mir-16-2
- hsa-mir-181a-1
- hsa-mir-181a-2
- hsa-mir-181b-1
- hsa-mir-181b-2
- hsa-mir-194-1
- hsa-mir-194-2
- hsa-mir-196a-1
- hsa-mir-196a-2
- hsa-mir-1972-1
- hsa-mir-199a-1
- hsa-mir-199a-2
- hsa-mir-19b-1
- hsa-mir-19b-2
- hsa-mir-203a
- hsa-mir-218-1
- hsa-mir-218-2
- hsa-mir-24-1
- hsa-mir-24-2
- hsa-mir-26a-1
- hsa-mir-26a-2
- hsa-mir-29b-1
- hsa-mir-29b-2
- hsa-mir-30c-1
- hsa-mir-30c-2
- hsa-mir-3130-1
- hsa-mir-3130-2
- hsa-mir-3179-1
- hsa-mir-3179-2
- hsa-mir-3179-3
- hsa-mir-320b-1
- hsa-mir-320b-2
- hsa-mir-320c-1
- hsa-mir-320c-2
- hsa-mir-320d-1
- hsa-mir-320d-2
- hsa-mir-329-1
- hsa-mir-329-2
- hsa-mir-371a
- hsa-mir-376a-1
- hsa-mir-376a-2
- hsa-mir-378d-1
- hsa-mir-378d-2
- hsa-mir-450a-1
- hsa-mir-450a-2
- hsa-mir-451a
- hsa-mir-486-1
- hsa-mir-509-1
- hsa-mir-509-2
- hsa-mir-509-3
- hsa-mir-512-1
- hsa-mir-512-2
- hsa-mir-513a-1
- hsa-mir-513a-2
- hsa-mir-514a-1
- hsa-mir-514a-2
- hsa-mir-514a-3
- hsa-mir-515-1
- hsa-mir-515-2
- hsa-mir-516a-1
- hsa-mir-516a-2
- hsa-mir-516b-1
- hsa-mir-516b-2
- hsa-mir-518a-1
- hsa-mir-518a-2
- hsa-mir-519a-1
- hsa-mir-519a-2
- hsa-mir-521-1
- hsa-mir-521-2
- hsa-mir-526a-1
- hsa-mir-526a-2
- hsa-mir-548a-1
- hsa-mir-548a-2
- hsa-mir-548a-3
- hsa-mir-548d-1
- hsa-mir-548d-2
- hsa-mir-550a-1
- hsa-mir-550a-2
- hsa-mir-550a-3
- hsa-mir-550b-1
- hsa-mir-550b-2
- hsa-mir-663a
- hsa-mir-664a
- hsa-mir-7-1
- hsa-mir-7-2
- hsa-mir-7-3
- hsa-mir-9-1
- hsa-mir-9-2
- hsa-mir-9-3
- hsa-mir-92a-1
- hsa-mir-92a-2
- hsa-mir-941-1
- hsa-mir-941-3
- hsa-mir-941-4
